MOZ/MORF histone acetyltransferase complex
Sus scrofa, Gene Ontology annotations

A histone acetyltransferase complex that has histone H3 acetyltransferase and coactivator activities. Subunits of the human complex include MYST3/MOZ, MYST4/MORF, ING5, EAF6 and one of BRPF1, BRD1/BRPF2 and BRPF3.

Identifier: GO:0070776
Parent terms: is a H3 histone acetyltransferase complex
Aspect: cellular component
Evidence codes: IBA biological aspect of ancestor; IEA electronic annotation

Genes annotated directly (6):
- BRD1 (bromodomain containing 1): part of, IBA; IEA
- BRPF1 (bromodomain and PHD finger containing 1): part of, IBA
- BRPF3 (bromodomain and PHD finger containing 3): part of, IBA; IEA
- ING5 (inhibitor of growth family member 5): part of, IBA; IEA
- KAT6A (lysine acetyltransferase 6A): part of, IBA
- MEAF6 (MYST/Esa1 associated factor 6): part of, IEA
